Organism: Homo sapiens
Source: miEAA, miRPathDB GO Molecular function mature

microRNAs (5):
hsa-miR-1296-5p, hsa-miR-181b-5p, hsa-miR-219a-1-3p, hsa-miR-222-3p, hsa-miR-802

microRNA set: nuclear import signal receptor activity
